Disease: pilomyxoid astrocytoma
Species: Rattus norvegicus
Database: Rat Genome Database disease ontology annotations
Description: A pilocytic astrocytoma that is characterized by a monomorphic architectural pattern, usually associated with the absence of Rosenthal fibers and eosinophilic granular bodies.
Identifier: DOID:4845
Parent terms: is a pilocytic astrocytoma
Evidence codes: ISO sequence orthology

Genes annotated directly (2):
- Braf (B-Raf proto-oncogene, serine/threonine kinase): ISO from ClinVar PMID:22159586
- Fgfr1 (Fibroblast growth factor receptor 1): ISO from ClinVar PMID:25741868
